Organism: Homo sapiens
Source: Harmonizome dataset COMPARTMENTS Curated Protein Localization Evidence Scores
Set type: cellular component
Association: protein-cellular component associations by integrating evidence from manual literature curation
Measurement: association by literature curation

Genes (10):
DCP2, EIF4E, DICER1, LIMD1, DDX6, TARBP2, AGO2, AGO3, AGO4, SND1

Gene list: risc complex
A ribonucleoprotein complex that contains members of the Argonaute family of proteins, small interfering RNAs (siRNAs) or microRNAs (miRNAs), and miRNA or siRNA-complementary mRNAs, in addition to a number of accessory factors. The RISC complex is involved in posttranscriptional repression of gene expression through downregulation of translation or induction of mRNA degradation. (Gene Ontology, GO_0016442)
